selenocysteine lyase activity
Mus musculus, Gene Ontology annotations

Catalysis of the reaction: L-selenocysteine + reduced acceptor = hydrogen selenide + L-alanine + acceptor.

Identifier: GO:0009000
Parent terms: is a carbon-sulfur lyase activity
Aspect: molecular function
Evidence codes: EXP inferred from experiment; IDA direct assay; IEA electronic annotation; ISO sequence orthology

Genes annotated directly (1):
- Scly (selenocysteine lyase): enables, EXP PMID:10692412; IDA (part of selenium compound metabolic process; occurs in cytosol) PMID:10692412; IEA; ISO
